GO term: V1A vasopressin receptor binding
Species: Mus musculus
Database: Gene Ontology annotations
Description: Binding to a V1A vasopressin receptor.
Identifier: GO:0031894
Parent terms: is a vasopressin receptor binding
Aspect: molecular function
Evidence codes: IBA biological aspect of ancestor; IEA electronic annotation; ISO sequence orthology

Genes annotated directly (2):
- Avp (arginine vasopressin): enables, IBA; ISO; IEA
- Avpr1a (arginine vasopressin receptor 1A): enables, ISO; IEA
